iodide transmembrane transporter activity
Bos taurus, Gene Ontology annotations

Enables the transfer of iodide ions from one side of a membrane to the other.

Identifier: GO:0015111
Parent terms: is a monoatomic anion transmembrane transporter activity
Child terms with annotated genes: sodium:iodide symporter activity (1)
Aspect: molecular function
Evidence codes: IEA electronic annotation

Genes annotated directly: enables, IEA (4):
ANO1, SLC26A4, SLC5A5, SLC5A6
